# ETS2

Organism: Homo sapiens
Source: miEAA, miRTarBase mature

microRNAs (31):
hsa-miR-1468-3p, hsa-miR-149-5p, hsa-miR-18a-5p, hsa-miR-190a-3p, hsa-miR-196b-5p, hsa-miR-199a-3p, hsa-miR-199a-5p, hsa-miR-205-3p, hsa-miR-218-5p, hsa-miR-338-5p, hsa-miR-3646, hsa-miR-3662, hsa-miR-3671, hsa-miR-410-3p, hsa-miR-455-5p, hsa-miR-548aa, hsa-miR-548aj-5p, hsa-miR-548ap-3p, hsa-miR-548as-3p, hsa-miR-548at-3p, hsa-miR-548aw, hsa-miR-548ay-3p, hsa-miR-548f-5p, hsa-miR-548g-5p, hsa-miR-548t-3p,
hsa-miR-548x-5p, hsa-miR-582-5p, hsa-miR-587, hsa-miR-607, hsa-miR-877-5p, hsa-miR-944
